Organism: Homo sapiens
Source: miEAA, GO Annotations indirect mature

microRNAs (200):
hsa-miR-107 hsa-miR-512-5p hsa-miR-548am-5p hsa-miR-512-3p hsa-miR-665 hsa-miR-522-3p hsa-miR-451a hsa-miR-4661-5p hsa-miR-6893-5p hsa-miR-4650-3p hsa-miR-603 hsa-miR-6797-5p hsa-miR-106a-5p hsa-miR-367-3p hsa-miR-3942-5p hsa-miR-377-3p hsa-miR-548ak hsa-miR-375-3p hsa-miR-548ar-5p hsa-miR-223-3p hsa-miR-455-3p hsa-miR-9-5p hsa-miR-342-3p hsa-miR-4722-5p hsa-miR-2355-3p
hsa-miR-4433a-3p hsa-miR-302f hsa-miR-20b-3p hsa-miR-548l hsa-miR-548aq-5p hsa-miR-7160-5p hsa-miR-1914-3p hsa-miR-4500 hsa-miR-548au-5p hsa-miR-548ae-5p hsa-miR-484 hsa-miR-5706 hsa-miR-93-3p hsa-miR-92a-3p hsa-miR-124-3p hsa-miR-1277-5p hsa-miR-4766-3p hsa-miR-4328 hsa-miR-204-5p hsa-miR-92b-3p hsa-miR-362-3p hsa-miR-3616-5p hsa-let-7e-5p hsa-miR-101-3p hsa-miR-6516-5p
hsa-miR-216a-5p hsa-miR-219b-3p hsa-miR-125a-3p hsa-miR-6808-5p hsa-miR-190a-5p hsa-miR-510-5p hsa-miR-489-3p hsa-miR-3941 hsa-miR-5589-3p hsa-miR-514a-3p hsa-miR-6507-3p hsa-miR-4804-3p hsa-miR-4768-3p hsa-miR-548b-5p hsa-miR-145-5p hsa-miR-4778-5p hsa-miR-449b-3p hsa-miR-940 hsa-let-7g-5p hsa-miR-302c-3p hsa-miR-149-5p hsa-miR-3924 hsa-miR-3127-5p hsa-miR-155-5p hsa-miR-3137
hsa-miR-4703-5p hsa-miR-6738-5p hsa-miR-6782-5p hsa-miR-548c-5p hsa-miR-202-3p hsa-miR-892a hsa-miR-548av-5p hsa-miR-6746-5p hsa-miR-4501 hsa-miR-146a-5p hsa-miR-451b hsa-miR-3929 hsa-miR-335-5p hsa-miR-25-5p hsa-miR-548d-5p hsa-miR-23b-3p hsa-miR-26a-5p hsa-miR-548k hsa-miR-5194 hsa-miR-203a-3p hsa-miR-548as-3p hsa-miR-548w hsa-miR-1303 hsa-miR-4789-5p hsa-let-7d-5p
hsa-miR-98-5p hsa-miR-4729 hsa-miR-4695-5p hsa-miR-136-5p hsa-miR-6073 hsa-miR-134-5p hsa-miR-6515-5p hsa-miR-32-5p hsa-miR-6820-3p hsa-miR-190b-5p hsa-miR-4469 hsa-miR-5692a hsa-miR-548bb-5p hsa-miR-4478 hsa-let-7a-5p hsa-let-7f-5p hsa-miR-4432 hsa-miR-6512-5p hsa-miR-6771-5p hsa-miR-6867-5p hsa-miR-4473 hsa-miR-3918 hsa-miR-3913-3p hsa-miR-548ap-5p hsa-miR-658
hsa-let-7b-5p hsa-miR-548p hsa-miR-6807-5p hsa-let-7c-5p hsa-miR-146b-5p hsa-miR-7852-3p hsa-miR-615-3p hsa-miR-190a-3p hsa-miR-329-3p hsa-miR-548ab hsa-miR-3118 hsa-miR-1249-5p hsa-miR-4458 hsa-miR-548h-5p hsa-miR-1247-3p hsa-miR-1827 hsa-miR-559 hsa-miR-548o-5p hsa-miR-125b-5p hsa-miR-573 hsa-miR-514b-3p hsa-miR-1-3p hsa-miR-7847-3p hsa-miR-590-3p hsa-miR-363-3p
hsa-miR-3177-5p hsa-miR-8485 hsa-miR-520f-3p hsa-miR-548a-5p hsa-miR-125a-5p hsa-miR-4272 hsa-miR-4795-5p hsa-miR-4696 hsa-miR-511-3p hsa-miR-568 hsa-miR-6888-5p hsa-miR-4325 hsa-miR-223-5p hsa-miR-548ad-5p hsa-miR-6884-5p hsa-miR-135a-5p hsa-miR-142-3p hsa-miR-3140-3p hsa-miR-192-5p hsa-miR-548ay-5p hsa-miR-8054 hsa-miR-485-5p hsa-miR-25-3p hsa-miR-5011-5p hsa-miR-6074
hsa-miR-4649-3p hsa-miR-548y hsa-miR-516b-5p hsa-miR-365a-3p hsa-miR-4782-5p hsa-miR-4720-3p hsa-miR-3613-5p hsa-miR-4252 hsa-miR-195-5p hsa-miR-224-3p hsa-miR-548i hsa-miR-548as-5p hsa-miR-676-3p hsa-miR-215-5p hsa-miR-488-5p hsa-miR-3164 hsa-miR-7162-3p hsa-miR-6499-3p hsa-miR-3664-3p hsa-miR-3908 hsa-miR-5690 hsa-miR-7703 hsa-miR-16-5p hsa-miR-548j-5p hsa-let-7i-5p

microRNA set: positive regulation of platelet aggregation (GO:1901731)
